Organism: Homo sapiens
Source: miEAA, HMDD precursor

microRNAs (1):
hsa-mir-378b

microRNA set: Skin Injury
